Transcription factor: sd (scalloped)
Species: Drosophila melanogaster
Database: TransmiR v3, ChIP-seq

Level 1: binding at a predicted promoter (158):
dme-mir-2b-2, dme-mir-4948, dme-mir-311, dme-mir-9380, dme-mir-33, dme-mir-966, dme-mir-9372, dme-mir-4918, dme-mir-303, dme-mir-263a, dme-mir-4945, dme-mir-4974, dme-mir-967, dme-mir-4980, dme-mir-315, dme-mir-282, dme-mir-281-2, dme-mir-2500, dme-mir-995, dme-mir-2a-2, dme-mir-987, dme-mir-9384, dme-mir-11182, dme-mir-4942, dme-mir-3641,
dme-mir-2283, dme-mir-998, dme-mir-4960, dme-mir-4972, dme-mir-9373, dme-mir-9b, dme-bantam, dme-mir-4985, dme-mir-283, dme-mir-317, dme-mir-4956, dme-mir-3643, dme-mir-1001, dme-mir-375, dme-mir-3644, dme-mir-4958, dme-mir-4963, dme-mir-4949, dme-mir-313, dme-mir-306, dme-mir-2281, dme-mir-9377, dme-mir-4943, dme-mir-31a, dme-mir-4953,
dme-mir-4940, dme-mir-7, dme-mir-9388, dme-mir-9a, dme-mir-4968, dme-mir-2497, dme-mir-1005, dme-mir-4964, dme-mir-4962, dme-mir-100, dme-mir-4981, dme-mir-4977, dme-mir-2501, dme-mir-3645, dme-mir-312, dme-mir-4984, dme-mir-31b, dme-mir-4954, dme-mir-1006, dme-mir-994, dme-mir-2489, dme-mir-iab-4, dme-mir-988, dme-mir-4946, dme-mir-2b-1,
dme-mir-2493, dme-mir-4913, dme-mir-34, dme-mir-4965, dme-mir-970, dme-mir-999, dme-mir-4970, dme-mir-4959, dme-mir-4978, dme-mir-982, dme-mir-1015, dme-mir-3642, dme-mir-iab-8, dme-mir-4971, dme-mir-9371, dme-mir-9375, dme-mir-9370, dme-mir-1016, dme-let-7, dme-mir-279, dme-mir-4951, dme-mir-92b, dme-mir-9c, dme-mir-991, dme-mir-92a,
dme-mir-4912, dme-mir-277, dme-mir-310, dme-mir-9374, dme-mir-2496, dme-mir-9378, dme-mir-8, dme-mir-4955, dme-mir-980, dme-mir-1009, dme-mir-2492, dme-mir-193, dme-mir-4986, dme-mir-280, dme-mir-9382, dme-mir-276a, dme-mir-307a, dme-mir-305, dme-mir-1010, dme-mir-4987, dme-mir-4957, dme-mir-11, dme-mir-4910, dme-mir-281-1, dme-mir-1013,
dme-mir-13b-2, dme-mir-4967, dme-mir-14, dme-mir-2279, dme-mir-4919, dme-mir-965, dme-mir-184, dme-mir-10, dme-mir-997, dme-mir-1012, dme-mir-4915, dme-mir-996, dme-mir-304, dme-mir-986, dme-mir-318, dme-mir-125, dme-mir-2498, dme-mir-79, dme-mir-4941, dme-mir-4969, dme-mir-2a-1, dme-mir-10404, dme-mir-278, dme-mir-308, dme-mir-954,
dme-mir-275, dme-mir-9379, dme-mir-12, dme-mir-4944, dme-mir-2282, dme-mir-992, dme-mir-4983, dme-mir-1003
